Transcription factor: MSANTD3 (Myb/SANT DNA binding domain containing 3)
Species: Homo sapiens
Database: ChEA3 tissue library, brain
Content: genes co-expressed with the factor in samples of this tissue

Co-expressed genes (300):
RAN, RPL14, HINT1, TRBV8-2, TMA7, SNRPD1, RPS13, YBX1, H3-3A, RPS21, RPLP0, NTF6A, RPL23, KRTAP9-12P, CTB-60B18.17, RPL36A, IGKV1OR2-108, LCE3A, ROMO1, RPL11, NDUFS6, NTF6B, RP11-645C24.6, NTF6G, TMEM14B,
DTYMK, PPP1R1AP2, GATC, RP11-470B22.1, EIF5AL1, NACA4P, RPL36AL, PSMA7, AC016739.2, TRGV6, RFPL4AP1, BTF3, RP1-52J10.9, RPS8, RPL19, CTD-2287O16.3, RP4-785J1.1, PSMA6P3, SUMO2, RPS26, ATP5MC3, RP11-1137G4.5, RP11-61D1.2, HLA-DRB2, RPS23,
RARRES2P8, FAM166AP9, TMEM258, TUBB4BP1, DEFB103A, NAMPTP3, RPL17-C18orf32, AC098817.5, CDT1, RP11-395E19.4, RPEP6, ZNF970P, PCNA, GPM6BP1, GPM6BP2, RP11-586D5.3, CTD-3093M3.1, SRSF9, GTF2IP22, RP11-589M2.1, AC024361.1, RP11-1033H12.3, RANBP1, AC005034.2, TYMS,
ZBED1P1, CU104787.1, TAF9P1, TAF9P2, KRTAP4-2, DEFB114, JPT1, RPL35AP4, RP11-114H7.3, UGT1A2P, HMGB1P5, RP11-433B3.1, RP11-450H5.4, LCE2D, AC126407.1, RPL36, DEFB107A, RP11-57A19.6, DEFB107B, DEFB105A, CHCHD2P3, AC005008.3, RPL12, CTC-369M3.1, CDRT15P5,
RP11-101E5.2, RP11-344N17.2, HMGN1P5, LCE3E, RP11-428G5.6, RP11-226F19.1, CTD-3051L14.14, ATP6V0E1P4, AC026185.1, TBC1D3P7, RP11-370I10.4, MTND1P30, PTMA, RP11-2G1.3, CTD-2579N5.4, TRGVA, RP11-989E6.1, RP11-790I12.4, RP11-638D14.1, AC127391.3, RP11-775E10.1, RP11-472E5.3, GS1-541M1.2, AC007274.5, ABC8-43014700C16.1,
RP11-36C20.1, RP11-144A16.4, KRTAP2-4, RP11-397D21.1, YAP1P2, RP11-109F19.1, RP11-5P18.11, OPN1MW2, TRBJ2-3, RP11-80N2.2, OR5BM1P, RP11-213L8.1, OST4, RP1-292L20.2, RP11-726G23.10, PIEZO1P1, LRRC75A, CTC-360J11.6, RP11-266I3.7, KB-1410C5.4, RP11-232A1.2, RP11-507A3.1, RP3-378P9.1, RP11-626K17.2, RP5-901A4.5,
NANOGP3, TRAPPC2P8, RP11-111E14.2, RP11-776A13.2, CYP2C60P, HSPE1P24, IGLV3-17, RP11-744J10.2, RP11-344N17.15, PTP4A1P5, RP11-485B17.5, RP11-42I10.3, RP11-864G5.8, CTC-360J11.5, DEFB103B, AF196972.10, RP1-60G11.1, WI2-88277B6.1, GU182357.6, RP11-489M13.2, KRTAP9-11P, MGAT2P1, AC009892.5, SNRPFP4, CT47A10,
CT47A2, CT47A3, CT47A4, CT47A5, CT47A8, CT47A9, RP11-421N10.1, TRAPPC2P4, RP13-77O11.11, RP11-170L3.2, MTND6P11, OR1M4P, RP13-324D24.1, RP11-568A7.1, RP4-555N2.4, USP9YP17, TRAPPC2P5, RP11-536C10.17, TSPY18P, TSPY19P, AE000658.30, ELOCP35, RP11-501H19.2, SEPTIN14P1, SNRPGP19,
RP11-475F14.1, AC053503.2, BUB1P1, RP11-651H2.1, GU182360.3, RP5-1021I20.7, ELOCP12, ELOCP6, AC004866.1, AC005042.1, AC006499.9, AC008622.1, AC010518.2, AC011380.1, AC012363.1, AC016734.1, AC022210.1, AC026449.1, AC055866.1, AC063956.1, AC063956.2, AC069499.1, AC073130.2, AC098784.1, AC104581.1,
AC105009.1, AL135842.1, AL138751.1, AL158839.1, AL162426.1, AL356135.1, AP001888.1, CH17-184J24.5, CR759815.1, CR847794.1, CT476828.15, CT476828.7, CT476828.8, GU182339.12, GU182339.6, GU182343.5, GU182347.12, GU182352.6, GU182354.3, GU182354.5, GU182358.3, IGHD1-1, IGHD1-14, IGHD1-20, IGHD1-26,
IGHD1-7, IGHD1OR15-1A, IGHD1OR15-1B, IGHD2-15, IGHD2-2, IGHD2-21, IGHD2-8, IGHD3-16, IGHD3-22, IGHD3-3, IGHD3-9, IGHD4-11, IGHD4-17, IGHD4-23, IGHD4-4, IGHD4OR15-4A, IGHD4OR15-4B, IGHD5-12, IGHD5-18, IGHD5-24, IGHD5-5, IGHD5OR15-5A, IGHD5OR15-5B, IGHD6-13, IGHD6-19,
IGHD6-25, IGHD6-6, IGHD7-27, IGHVIII-22-2, MICG, NMTRS-TGA3-1, RP1-66C13.2, RP11-145M9.2, RP11-157B13.10, RP11-324E6.8, RP11-467N20.8, RP4-655C5.7, RP6-166C19.18, RP6-166C19.23, TEX28P1, TEX28P2, TRBD1, TRDD1, TRDD2, TRDD3, USP9YP24, VN1R105P, WI2-1043J20.1, XXBAC-BCX105G6.11, ZNF736P12Y
